Increased Interleukin-5 Secretion MP:0008702
Mus musculus, Enrichr library MGI Mammalian Phenotype Level 4 2024

Set type: genes associated with a phenotype
Resource: http://www.informatics.jax.org/

Genes (23):
Tnfsf13, Cd300lf, Tnfrsf21, Rad50, Rgs16, Gpr34, Ccr4, Mefv, Tslp, Ctse, Il4, Hck, Cish, Gpr84, Il17b, Retnlb, Fyn, Mmp9, Nfatc2, Atf3, Ifng, Socs4, Havcr1
